Organism: Rattus norvegicus
Source: Gene Ontology annotations
Aspect: biological process
Evidence codes: IBA biological aspect of ancestor; IDA direct assay; IEA electronic annotation; IMP mutant phenotype; ISO sequence orthology; ISS sequence or structural similarity; TAS traceable author statement

Genes annotated directly (17):
- Apoa4 (apolipoprotein A4): involved in, IEA; ISO
- Mpo (myeloperoxidase): acts upstream of or within, ISO
- Mt3 (metallothionein 3): involved in, ISS; IEA; ISO
- Prdx1l1 (peroxiredoxin 1-like 1): involved in, IBA
- Ccs (copper chaperone for superoxide dismutase): involved in, IBA
- Atp7a (ATPase copper transporting alpha): acts upstream of or within, ISO
- Sod2 (superoxide dismutase 2): acts upstream of or within, ISO | involved in, IDA PMID:12107766; IDA PMID:15642720; IDA PMID:19439219; IEA; 1 more
- Prdx2 (peroxiredoxin 2): involved in, IBA; ISO
- Sod3 (superoxide dismutase 3): involved in, IBA; ISO
- Fancc (FA complementation group C): acts upstream of or within, ISO
- Park7 (Parkinsonism associated deglycase): involved in, ISS; ISO
- Sod1 (superoxide dismutase 1): acts upstream of or within, ISO | involved in, IDA PMID:10640619; IDA PMID:12514262; IMP PMID:21757500; TAS PMID:2703531; 4 more
- Cygb (cytoglobin): involved in, ISS; IEA; ISO
- Prdx1 (peroxiredoxin 1): acts upstream of or within, ISO | involved in, IBA
- Nos3 (nitric oxide synthase 3): involved in, ISO
- Mb (myoglobin): involved in, ISS; IBA; ISO
- Nqo1 (NAD(P)H quinone dehydrogenase 1): involved in, ISS; ISO

GO term: removal of superoxide radicals
Any process, acting at the cellular level, involved in removing superoxide radicals (O2-) from a cell or organism, e.g. by conversion to dioxygen (O2) and hydrogen peroxide (H2O2).
Identifier: GO:0019430
Synonyms: cellular detoxification of superoxide radicals; removal of O2-; removal of oxygen free radicals
Parent terms: is a superoxide metabolic process; is a cellular oxidant detoxification; part of cellular response to superoxide
